Organism: Homo sapiens
Source: Gene Ontology annotations
Aspect: molecular function
Evidence codes: EXP inferred from experiment; IBA biological aspect of ancestor; IDA direct assay; IEA electronic annotation; NAS non-traceable author statement; TAS traceable author statement

Genes annotated directly (1):
- LCAT (lecithin-cholesterol acyltransferase): enables, EXP PMID:10222237; EXP PMID:10329423; IDA PMID:10559507; NAS PMID:11966470; 11 more

GO term: phosphatidylcholine-sterol O-acyltransferase activity
Catalysis of the reaction: phosphatidylcholine + a sterol = a sterol ester + 1-acylglycerophosphocholine.
Identifier: GO:0004607
Parent terms: is a acyltransferase activity, transferring groups other than amino-acyl groups
